cellular response to UV-B (GO:0071493)
Homo sapiens, miEAA, GO Annotations indirect mature

microRNAs (449):
hsa-let-7a-5p, hsa-let-7b-5p, hsa-let-7c-5p, hsa-let-7d-5p, hsa-let-7e-5p, hsa-let-7f-5p, hsa-let-7g-5p, hsa-let-7i-5p, hsa-miR-1-3p, hsa-miR-101-3p, hsa-miR-106a-5p, hsa-miR-106b-5p, hsa-miR-10b-5p, hsa-miR-1183, hsa-miR-1197, hsa-miR-1207-5p, hsa-miR-1208, hsa-miR-122-5p, hsa-miR-1229-3p, hsa-miR-1233-5p, hsa-miR-1234-3p, hsa-miR-1237-5p, hsa-miR-124-3p, hsa-miR-1248, hsa-miR-1250-3p,
hsa-miR-125a-3p, hsa-miR-125a-5p, hsa-miR-125b-5p, hsa-miR-1260b, hsa-miR-1267, hsa-miR-1273h-5p, hsa-miR-128-3p, hsa-miR-1288-3p, hsa-miR-129-5p, hsa-miR-1293, hsa-miR-1304-5p, hsa-miR-130b-3p, hsa-miR-132-3p, hsa-miR-133a-3p, hsa-miR-1343-5p, hsa-miR-141-3p, hsa-miR-145-5p, hsa-miR-146a-5p, hsa-miR-146b-3p, hsa-miR-146b-5p, hsa-miR-147a, hsa-miR-148a-3p, hsa-miR-148b-3p, hsa-miR-149-3p, hsa-miR-150-5p,
hsa-miR-152-3p, hsa-miR-153-5p, hsa-miR-1537-5p, hsa-miR-155-5p, hsa-miR-15a-5p, hsa-miR-15b-5p, hsa-miR-16-5p, hsa-miR-17-5p, hsa-miR-181a-2-3p, hsa-miR-181a-5p, hsa-miR-182-5p, hsa-miR-1825, hsa-miR-186-3p, hsa-miR-18a-3p, hsa-miR-1908-5p, hsa-miR-1909-3p, hsa-miR-1910-3p, hsa-miR-1911-3p, hsa-miR-1913, hsa-miR-195-5p, hsa-miR-196a-5p, hsa-miR-1972, hsa-miR-198, hsa-miR-199a-3p, hsa-miR-19a-3p,
hsa-miR-19b-3p, hsa-miR-200a-3p, hsa-miR-202-3p, hsa-miR-203a-5p, hsa-miR-205-5p, hsa-miR-208a-3p, hsa-miR-208b-3p, hsa-miR-20a-5p, hsa-miR-20b-5p, hsa-miR-210-5p, hsa-miR-2115-5p, hsa-miR-212-3p, hsa-miR-214-3p, hsa-miR-215-3p, hsa-miR-22-3p, hsa-miR-2276-5p, hsa-miR-2277-3p, hsa-miR-2355-5p, hsa-miR-24-3p, hsa-miR-25-3p, hsa-miR-2682-3p, hsa-miR-26b-5p, hsa-miR-27a-3p, hsa-miR-28-5p, hsa-miR-298,
hsa-miR-299-5p, hsa-miR-302a-3p, hsa-miR-3064-3p, hsa-miR-30b-3p, hsa-miR-3137, hsa-miR-3139, hsa-miR-3141, hsa-miR-3150a-3p, hsa-miR-3150b-3p, hsa-miR-3152-5p, hsa-miR-3160-3p, hsa-miR-3164, hsa-miR-3169, hsa-miR-3170, hsa-miR-3173-5p, hsa-miR-3175, hsa-miR-3180, hsa-miR-3180-3p, hsa-miR-3196, hsa-miR-3202, hsa-miR-323a-5p, hsa-miR-324-3p, hsa-miR-328-5p, hsa-miR-335-3p, hsa-miR-335-5p,
hsa-miR-345-5p, hsa-miR-34b-3p, hsa-miR-3616-3p, hsa-miR-3617-5p, hsa-miR-363-3p, hsa-miR-3659, hsa-miR-365a-3p, hsa-miR-365b-3p, hsa-miR-3663-3p, hsa-miR-3665, hsa-miR-3668, hsa-miR-367-5p, hsa-miR-3672, hsa-miR-3689a-3p, hsa-miR-3689b-3p, hsa-miR-3689c, hsa-miR-3689d, hsa-miR-370-3p, hsa-miR-3714, hsa-miR-371b-5p, hsa-miR-372-3p, hsa-miR-373-5p, hsa-miR-3910, hsa-miR-3927-3p, hsa-miR-3929,
hsa-miR-3937, hsa-miR-3943, hsa-miR-423-3p, hsa-miR-4252, hsa-miR-4254, hsa-miR-4257, hsa-miR-4260, hsa-miR-4265, hsa-miR-4267, hsa-miR-4268, hsa-miR-4279, hsa-miR-4281, hsa-miR-4287, hsa-miR-4289, hsa-miR-4290, hsa-miR-4291, hsa-miR-4294, hsa-miR-4295, hsa-miR-4296, hsa-miR-4310, hsa-miR-4322, hsa-miR-4329, hsa-miR-4418, hsa-miR-4423-5p, hsa-miR-4434,
hsa-miR-4436a, hsa-miR-4436b-3p, hsa-miR-4446-3p, hsa-miR-4454, hsa-miR-4455, hsa-miR-4458, hsa-miR-4469, hsa-miR-4478, hsa-miR-4482-3p, hsa-miR-4483, hsa-miR-4487, hsa-miR-4488, hsa-miR-449a, hsa-miR-449b-3p, hsa-miR-4500, hsa-miR-4504, hsa-miR-4505, hsa-miR-450a-2-3p, hsa-miR-4516, hsa-miR-4524a-3p, hsa-miR-4524b-3p, hsa-miR-4527, hsa-miR-4530, hsa-miR-4531, hsa-miR-4533,
hsa-miR-4537, hsa-miR-455-3p, hsa-miR-4632-5p, hsa-miR-4633-3p, hsa-miR-4643, hsa-miR-4645-5p, hsa-miR-4648, hsa-miR-4650-3p, hsa-miR-4654, hsa-miR-4658, hsa-miR-4659a-3p, hsa-miR-4659b-3p, hsa-miR-4660, hsa-miR-4668-5p, hsa-miR-4673, hsa-miR-4680-5p, hsa-miR-4681, hsa-miR-4682, hsa-miR-4685-3p, hsa-miR-4689, hsa-miR-4690-3p, hsa-miR-4697-5p, hsa-miR-4700-3p, hsa-miR-4712-3p, hsa-miR-4715-3p,
hsa-miR-4717-3p, hsa-miR-4718, hsa-miR-4719, hsa-miR-4721, hsa-miR-4722-3p, hsa-miR-4723-5p, hsa-miR-4724-5p, hsa-miR-4728-5p, hsa-miR-4731-5p, hsa-miR-4732-5p, hsa-miR-4735-5p, hsa-miR-4747-5p, hsa-miR-4749-3p, hsa-miR-4762-5p, hsa-miR-4763-3p, hsa-miR-4767, hsa-miR-4769-5p, hsa-miR-4773, hsa-miR-4774-3p, hsa-miR-4775, hsa-miR-4778-3p, hsa-miR-4784, hsa-miR-485-5p, hsa-miR-486-3p, hsa-miR-493-5p,
hsa-miR-4999-5p, hsa-miR-499a-5p, hsa-miR-5000-3p, hsa-miR-5008-5p, hsa-miR-500b-3p, hsa-miR-503-5p, hsa-miR-505-5p, hsa-miR-506-3p, hsa-miR-506-5p, hsa-miR-5088-3p, hsa-miR-509-3-5p, hsa-miR-509-5p, hsa-miR-512-5p, hsa-miR-513b-5p, hsa-miR-515-3p, hsa-miR-518a-5p, hsa-miR-5196-5p, hsa-miR-519a-3p, hsa-miR-519b-3p, hsa-miR-519c-3p, hsa-miR-519d-3p, hsa-miR-519e-3p, hsa-miR-520a-3p, hsa-miR-520b-3p, hsa-miR-520h,
hsa-miR-527, hsa-miR-542-3p, hsa-miR-544b, hsa-miR-548aw, hsa-miR-548e-3p, hsa-miR-548e-5p, hsa-miR-548m, hsa-miR-5571-5p, hsa-miR-5572, hsa-miR-558, hsa-miR-5584-5p, hsa-miR-567, hsa-miR-5681a, hsa-miR-5685, hsa-miR-5696, hsa-miR-5698, hsa-miR-570-3p, hsa-miR-5703, hsa-miR-572, hsa-miR-574-5p, hsa-miR-576-5p, hsa-miR-578, hsa-miR-5787, hsa-miR-579-3p, hsa-miR-581,
hsa-miR-582-5p, hsa-miR-583, hsa-miR-585-5p, hsa-miR-589-3p, hsa-miR-590-3p, hsa-miR-604, hsa-miR-6074, hsa-miR-6089, hsa-miR-6124, hsa-miR-615-5p, hsa-miR-616-5p, hsa-miR-619-3p, hsa-miR-629-3p, hsa-miR-637, hsa-miR-639, hsa-miR-641, hsa-miR-642a-3p, hsa-miR-642a-5p, hsa-miR-642b-3p, hsa-miR-643, hsa-miR-645, hsa-miR-646, hsa-miR-6500-5p, hsa-miR-6501-3p, hsa-miR-6501-5p,
hsa-miR-6503-5p, hsa-miR-6508-3p, hsa-miR-6511a-5p, hsa-miR-654-3p, hsa-miR-657, hsa-miR-663a, hsa-miR-664b-3p, hsa-miR-665, hsa-miR-668-3p, hsa-miR-6721-5p, hsa-miR-6722-3p, hsa-miR-6727-3p, hsa-miR-6732-5p, hsa-miR-6735-5p, hsa-miR-6736-3p, hsa-miR-6737-5p, hsa-miR-6740-5p, hsa-miR-6749-5p, hsa-miR-6752-3p, hsa-miR-6752-5p, hsa-miR-6753-3p, hsa-miR-6753-5p, hsa-miR-6757-3p, hsa-miR-6759-3p, hsa-miR-6759-5p,
hsa-miR-6760-3p, hsa-miR-6761-5p, hsa-miR-6763-5p, hsa-miR-6765-3p, hsa-miR-6765-5p, hsa-miR-6773-3p, hsa-miR-6778-5p, hsa-miR-6779-5p, hsa-miR-6780a-5p, hsa-miR-6781-3p, hsa-miR-6785-5p, hsa-miR-6787-5p, hsa-miR-6790-5p, hsa-miR-6795-5p, hsa-miR-6796-5p, hsa-miR-6798-5p, hsa-miR-6799-3p, hsa-miR-6799-5p, hsa-miR-6801-3p, hsa-miR-6801-5p, hsa-miR-6802-5p, hsa-miR-6803-3p, hsa-miR-6804-3p, hsa-miR-6805-5p, hsa-miR-6807-5p,
hsa-miR-6810-3p, hsa-miR-6812-5p, hsa-miR-6815-5p, hsa-miR-6816-5p, hsa-miR-6818-5p, hsa-miR-6819-5p, hsa-miR-6820-3p, hsa-miR-6825-5p, hsa-miR-6827-5p, hsa-miR-6828-3p, hsa-miR-6829-5p, hsa-miR-6831-3p, hsa-miR-6831-5p, hsa-miR-6832-5p, hsa-miR-6836-3p, hsa-miR-6841-5p, hsa-miR-6842-5p, hsa-miR-6847-5p, hsa-miR-6851-5p, hsa-miR-6854-5p, hsa-miR-6855-5p, hsa-miR-6856-3p, hsa-miR-6858-5p, hsa-miR-6864-3p, hsa-miR-6865-5p,
hsa-miR-6867-3p, hsa-miR-6870-5p, hsa-miR-6873-5p, hsa-miR-6874-5p, hsa-miR-6879-5p, hsa-miR-6880-5p, hsa-miR-6882-3p, hsa-miR-6883-5p, hsa-miR-6884-5p, hsa-miR-6885-5p, hsa-miR-6886-3p, hsa-miR-6887-3p, hsa-miR-6887-5p, hsa-miR-6890-3p, hsa-miR-6892-3p, hsa-miR-6893-3p, hsa-miR-7-5p, hsa-miR-708-5p, hsa-miR-7107-3p, hsa-miR-7107-5p, hsa-miR-7109-5p, hsa-miR-7110-5p, hsa-miR-7111-5p, hsa-miR-7113-3p, hsa-miR-7151-3p,
hsa-miR-7157-5p, hsa-miR-7159-3p, hsa-miR-7162-3p, hsa-miR-744-3p, hsa-miR-764, hsa-miR-767-3p, hsa-miR-7704, hsa-miR-7843-5p, hsa-miR-7974, hsa-miR-7976, hsa-miR-8055, hsa-miR-8078, hsa-miR-8485, hsa-miR-873-3p, hsa-miR-873-5p, hsa-miR-874-3p, hsa-miR-892c-5p, hsa-miR-93-5p, hsa-miR-938, hsa-miR-939-5p, hsa-miR-942-5p, hsa-miR-95-3p, hsa-miR-96-5p, hsa-miR-98-5p
